Organism: Homo sapiens
Source: ChEA3 tissue library, pancreas
Content: genes co-expressed with the factor in samples of this tissue

Co-expressed genes (300):
KLC4, CICP14, TMEM63A, LPAR2, PHYKPL, PRR5, SPPL2B, CCDC57, MYO15B, PLXNB1, FUT6, ZNF587, RABEP2, LLGL2, CRACR2B, CYP2C9, PLA2G6, ULK3, ABCC10, LRRC75B, PLEKHM1P1, NEIL1, AGAP5, CCDC142, GSDMB,
SLC49A3, CPT1B, MRI1, IKBKB, DNASE1, TRPM4, SPDYE16, RASSF7, ARHGEF16, NOXA1, POLR2J3, AGAP9, MZF1, GGA1, ARRDC1, TP53I3, ANKS3, TMEM198B, MUM1, HEXD, SLC27A1, TEPSIN, CCDC198, LCAT, ABCC3,
AMN, TNFRSF14, SH2D3A, CYTH2, MYL5, DENND6B, ESRP2, GOLGB1, SRC, FBLIM1, D2HGDH, RP11-274B21.3, RABL2A, FAM193B, TRPV1, WASH2P, TMC6, RGS12, STK36, TEAD3, CHKB, TTLL3, SYNE2, RRN3P3, IDUA,
ELMOD3, FAAP100, TMPRSS3, AGAP6, AGAP4, SH3GLB2, CACNB3, SLC8B1, ZNF692, RBM41, MAGI3, EPS8L2, EXD3, EGFL8, MIGA2, AMT, SH2B1, RECQL5, ZACN, SH3RF2, EPS8L3, HSH2D, DOCK6, ECHDC2, FAM156B,
VPS9D1, ACIN1, ZNF276, TSC2, PNPLA2, THBS3, MTMR9LP, ZNF440, PACS2, TMC5, EPHA1, AKAP9, CYP4F12, CAPN8, RGL2, RIPK3, UBA7, CLUHP3, NBEAL2, SGSM3, NPIPB5, LIME1, HDAC7, CTC-250P20.2, KIFC2,
LMF1, GLYCTK, ENGASE, CNKSR1, RP13-104F24.3, RP11-155N3.4, POU5F1, SLC25A29, INTS11, GRTP1, SPDYE10, PICK1, SLC12A9, FHIP2B, C1orf159, PCYT2, STXBP2, CDK10, PGGHG, ZNF500, ERN2, PILRB, RDH13, SLC67A1, ARFGAP1,
SIN3B, MECOM, WBP1, MICALL2, COL9A2, TMEM259, PPIL2, MST1R, INTS3, TCIRG1, NBPF15, NEK8, EPS8L1, ANO8, ACBD4, ZBTB48, HDAC10, CDK18, GCC2, SULT1C2, ITSN1, PNPLA7, RP11-616K22.1, MAN2C1, TRMT1,
CAPN3, KAT2A, SPSB3, MXD4, SPDYE5, ZSWIM4, FAAH, RP11-252A24.2, PCSK7, PLD2, CYBC1, MAPK8IP3, SETDB1, MINDY2, MKNK1, ARHGEF1, DGKQ, PKDCC, CTDSP1, ANKRD36C, ALS2CL, TUBGCP6, DCAF5, EME2, SEMA4C,
LMBR1L, NBPF11, LZTS2, CARD10, MAU2, TSHZ2, RP11-514P8.6, NRIP2, RHOT2, WASH6P, ZNF785, SH3GL1P3, ARHGAP8, WDR13, AGER, MLLT6, RASAL1, PLXNA3, FHIP1B, AP1G2, LUZP1, ATG4B, PHLDB1, LMNTD2, DCAF15,
AC007000.10, TLCD2, GSDMD, AC092933.4, EML3, SACK1E, SPDYE2B, LZTR1, CC2D1A, CAPN10, SYMPK, NRBP2, CHKB-CPT1B, SIGIRR, ARHGEF40, MIB2, TBC1D3L, OSBPL7, SPDYE3, SHC2, ZBTB7A, CYP3A5, PALM3, CENPT, FGFR4,
MROH1, ATG16L2, STK25, RAB40C, TMC4, DTX2P1, POLM, PIDD1, STAT6, SPRN, CCDC24, LRRC56, PCED1A, NCKAP5L, AHSA2P, DGAT1, SHROOM1, SPDYE1, DHRS1, AKAP13, ASAP3, TMEM234, AC141586.5, PNKP, ZNF513,
DUOX1, ZMIZ2, CPSF1, TMEM184A, ELF3, NPIPB3, DNM2, FASTK, PROSER3, ANKRD11, FBXL8, RP11-400G3.5, RTKN, NKTR, RP13-104F24.1, SZT2, ANGPTL8, RP3-449O17.1, TRAF4, MUC3A, NPIPA7, TRIP10, DNAH1, TRIM11, MAST2

Transcription factor: ZNF69 (zinc finger protein 69)
